RNA strand annealing activity (GO:0033592)
Homo sapiens, miEAA, GO Annotations indirect mature

microRNAs (190):
hsa-miR-4999-3p, hsa-miR-3927-3p, hsa-miR-3973, hsa-miR-1227-3p, hsa-miR-25-3p, hsa-miR-4694-3p, hsa-miR-151a-3p, hsa-miR-624-3p, hsa-miR-4797-5p, hsa-miR-944, hsa-miR-34a-5p, hsa-miR-21-5p, hsa-miR-1224-5p, hsa-miR-1468-3p, hsa-miR-4496, hsa-miR-130b-3p, hsa-miR-215-5p, hsa-miR-4650-3p, hsa-miR-1264, hsa-miR-520g-3p, hsa-miR-152-3p, hsa-miR-3115, hsa-miR-5582-3p, hsa-miR-26a-5p, hsa-miR-374a-5p,
hsa-miR-4325, hsa-miR-548f-5p, hsa-miR-367-3p, hsa-miR-4524b-5p, hsa-miR-130a-3p, hsa-miR-4463, hsa-miR-4465, hsa-miR-548e-3p, hsa-miR-2681-5p, hsa-miR-548p, hsa-miR-181c-5p, hsa-miR-424-5p, hsa-miR-421, hsa-miR-513b-5p, hsa-miR-15a-5p, hsa-miR-520h, hsa-miR-4795-5p, hsa-miR-6807-3p, hsa-miR-505-3p, hsa-miR-32-5p, hsa-miR-548g-5p, hsa-miR-192-3p, hsa-miR-92b-3p, hsa-miR-548f-3p, hsa-miR-217-5p,
hsa-miR-4761-5p, hsa-miR-548x-5p, hsa-miR-545-3p, hsa-miR-3185, hsa-miR-301a-5p, hsa-miR-181a-5p, hsa-miR-410-3p, hsa-miR-15b-5p, hsa-miR-4704-3p, hsa-miR-4440, hsa-miR-4499, hsa-miR-6776-3p, hsa-miR-3662, hsa-miR-125b-5p, hsa-miR-4776-3p, hsa-miR-6875-3p, hsa-miR-3191-5p, hsa-miR-548aj-5p, hsa-miR-106a-3p, hsa-miR-363-3p, hsa-miR-764, hsa-miR-148a-3p, hsa-miR-3915, hsa-miR-8067, hsa-miR-548l,
hsa-miR-6508-5p, hsa-let-7c-3p, hsa-miR-653-3p, hsa-miR-99a-5p, hsa-miR-199a-5p, hsa-miR-6504-3p, hsa-miR-4427, hsa-miR-629-3p, hsa-miR-95-5p, hsa-miR-4282, hsa-miR-4699-3p, hsa-miR-651-5p, hsa-miR-4512, hsa-miR-181d-5p, hsa-miR-379-3p, hsa-miR-7703, hsa-miR-455-5p, hsa-miR-3163, hsa-miR-149-5p, hsa-miR-6890-3p, hsa-miR-153-3p, hsa-miR-6077, hsa-miR-548az-3p, hsa-miR-3192-3p, hsa-miR-548ar-3p,
hsa-miR-656-5p, hsa-miR-3646, hsa-miR-4680-3p, hsa-miR-124-3p, hsa-miR-505-5p, hsa-miR-125a-3p, hsa-miR-202-5p, hsa-miR-140-5p, hsa-miR-4276, hsa-miR-194-5p, hsa-miR-4659a-3p, hsa-miR-101-3p, hsa-miR-1297, hsa-miR-433-5p, hsa-miR-4773, hsa-miR-26b-5p, hsa-miR-7702, hsa-miR-3605-5p, hsa-miR-4272, hsa-miR-548at-5p, hsa-miR-4524a-5p, hsa-miR-20a-3p, hsa-miR-497-5p, hsa-miR-6838-5p, hsa-miR-301b-3p,
hsa-miR-6858-5p, hsa-miR-646, hsa-miR-548a-3p, hsa-miR-16-5p, hsa-miR-411-3p, hsa-miR-543, hsa-miR-6831-5p, hsa-miR-129-5p, hsa-miR-342-3p, hsa-miR-5571-5p, hsa-miR-3666, hsa-miR-1257, hsa-miR-548aw, hsa-miR-4689, hsa-miR-221-3p, hsa-miR-5011-5p, hsa-miR-4480, hsa-miR-6513-3p, hsa-miR-92a-3p, hsa-miR-1277-5p, hsa-miR-448, hsa-miR-7-5p, hsa-miR-181b-5p, hsa-miR-216b-3p, hsa-miR-19b-3p,
hsa-miR-130b-5p, hsa-miR-30a-5p, hsa-miR-1304-5p, hsa-miR-1298-5p, hsa-miR-503-5p, hsa-miR-337-3p, hsa-miR-1185-5p, hsa-miR-192-5p, hsa-miR-454-3p, hsa-miR-4295, hsa-miR-19a-3p, hsa-miR-195-5p, hsa-miR-301b-5p, hsa-miR-199b-5p, hsa-miR-548c-3p, hsa-miR-3679-5p, hsa-miR-5585-5p, hsa-miR-4653-5p, hsa-miR-7159-5p, hsa-miR-146a-3p, hsa-miR-4262, hsa-miR-212-3p, hsa-miR-148b-3p, hsa-miR-561-3p, hsa-miR-3934-5p,
hsa-miR-596, hsa-miR-548n, hsa-miR-5680, hsa-miR-3921, hsa-miR-7844-5p, hsa-miR-3617-5p, hsa-miR-641, hsa-miR-8066, hsa-miR-5187-3p, hsa-miR-190a-3p, hsa-miR-301a-3p, hsa-miR-4304, hsa-miR-132-3p, hsa-miR-4659b-3p, hsa-miR-4762-3p
